Set: Lymphocytic colitis
Species: Homo sapiens
Database: Enrichr library Rare Diseases GeneRIF Gene Lists
Set type: genes associated with a disease
Resource: https://www.ncbi.nlm.nih.gov/gene/about-generif

Genes (21):
- TRA (T cell receptor alpha locus)
- MMP9 (matrix metallopeptidase 9)
- CHGA (chromogranin A)
- IL2RA (interleukin 2 receptor subunit alpha)
- CXCR4 (C-X-C motif chemokine receptor 4)
- CCN2 (cellular communication network factor 2)
- TRG (T cell receptor gamma locus)
- IL6 (interleukin 6)
- NOS2 (nitric oxide synthase 2)
- XIAP (X-linked inhibitor of apoptosis)
- HLA-T (major histocompatibility complex, class I, T (pseudogene))
- LYZ (lysozyme)
- PYY (peptide YY)
- PTGER4 (prostaglandin E receptor 4)
- HLA-DRB1 (major histocompatibility complex, class II, DR beta 1)
- TNF (tumor necrosis factor)
- IL37 (interleukin 37)
- SH2D1A (SH2 domain containing 1A)
- PTEN (phosphatase and tensin homolog)
- CXCL12 (C-X-C motif chemokine ligand 12)
- MAGI1 (membrane associated guanylate kinase, WW and PDZ domain containing 1)
